XPC (XPC complex subunit, DNA damage recognition and repair factor)
Homo sapiens, TFLink, small- and large-scale evidence

Targets (4):
CASP2 CPD KIN RNF111
